GO term: very long-chain fatty acid catabolic process
Species: Macaca mulatta
Database: Gene Ontology annotations
Description: The chemical reactions and pathways resulting in the breakdown of a very long-chain fatty acid. A very long-chain fatty acid has an aliphatic tail containing more than 22 carbons.
Identifier: GO:0042760
Synonyms: very-long-chain fatty acid breakdown; very-long-chain fatty acid catabolic process; very-long-chain fatty acid catabolism; very-long-chain fatty acid degradation
Parent terms: is a very long-chain fatty acid metabolic process; is a fatty acid catabolic process
Child terms with annotated genes: very long-chain fatty acid beta-oxidation (1)
Aspect: biological process
Evidence codes: IBA biological aspect of ancestor; IEA electronic annotation

Genes annotated directly (4):
- ABCD1 (ATP binding cassette subfamily D member 1): involved in, IEA; IBA
- ABCD2 (ATP binding cassette subfamily D member 2): involved in, IEA; IBA
- ABCD3 (ATP binding cassette subfamily D member 3): involved in, IEA; IBA
- ABCD4 (ATP binding cassette subfamily D member 4): involved in, IBA

Further genes annotated to more specific terms (1):
ACOX1
